GO term: response to vitamin B3
Species: Mus musculus
Database: Gene Ontology annotations
Description: Any process that results in a change in state or activity of a cell or an organism (in terms of movement, secretion, enzyme production, gene expression, etc.) as a result of a vitamin B3 stimulus.
Identifier: GO:0033552
Parent terms: is a response to vitamin
Aspect: biological process
Evidence codes: IEA electronic annotation

Genes annotated directly (3):
- Abca1 (ATP-binding cassette, sub-family A member 1): involved in, IEA
- Ccl2 (C-C motif chemokine ligand 2): involved in, IEA
- Scap (SREBF chaperone): involved in, IEA
